Disease: retinitis pigmentosa 40
Species: Rattus norvegicus
Database: Alliance of Genome Resources disease annotations
Description: A retinitis pigmentosa that has material basis in mutation in the PDE6B gene on chromosome 4p16.
Identifier: DOID:0110375
Synonyms: Rod-cone dysplasia 1; Rod-cone dysplasia 1a; RP40
Parent terms: is a autosomal recessive disease; is a retinitis pigmentosa
Evidence codes: IEA electronic annotation

Associated genes (1):
- Pde6b (phosphodiesterase 6B): implicated via orthology, IEA based on PDE6B (Hsa), Pde6b (Mmu)
